Gene set: hsa-miR-134
Species: Homo sapiens
Database: Harmonizome dataset TargetScan Predicted Conserved microRNA Targets
Link: http://www.targetscan.org/cgi-bin/targetscan/vert_70/targetscan.cgi?mirg=hsa-miR-134
Set type: microRNA
Association: target gene-microRNA associations predicted using conserved miRNA seed sequences
Measurement: association by computational motif search

Genes (169):
DPH2 TCF21 PPP1R7 ANKRD55 STAT5B SSBP2 ZMAT5 HNMT EXD1 GRIK2 TAB1 SLC30A4 MED13 FAM168B TRIM9 NDFIP2 MRS2 RAN ARL4D ANGPTL4 WWOX BDNF GNAO1 MRFAP1 B3GNT9
CALCOCO2 PATZ1 GGCX BNC2 HABP4 PDCD7 IDH3A NSUN5 ZSCAN12 TIGD5 LMLN DTD2 CPS1 LSM12 CEP85L SLC25A5 CISD3 MBTD1 KPNA3 FAM91A1 POGLUT1 RNF185 SMAD6 ILDR2 PSD3
FOXP2 SUDS3 VDAC2 MFAP3L POLR3H TENM2 MEIS2 AWAT1 STK40 SCAMP1 GRPEL2 BAGE5 BAGE4 TMEM184A KLHL14 AFF3 SH2B3 MAGI2 HDAC5 BAGE2 BAGE3 PPP1R12A RAB27A CCDC178 RABEP1
TMOD1 EPB41L5 RAD51 MLXIP GOSR2 ITGB8 ADAMTS17 USP13 KAT7 BICRA TMEM248 KLLN MAGIX CTTNBP2NL PAX8 AMMECR1 ZDHHC7 SEC62 MDGA1 ASIC1 TTC39C SRSF2 CLCN4 PALM2AKAP2 PLCB3
TRIQK SFMBT1 IRAK1 TTBK1 NHS RHOQ CPSF6 PCARE SYT11 CELF2 TMEM229B LMOD1 KDM6A HIC2 USP9X TYW5 TULP1 STXBP1 CISD1 ZNF219 TMEM151B RBM22 PHF8 SRRM4 FKBP5
PHLPP2 CREB1 CPEB2 DACH1 STX16 PAN3 KRAS GATC FRMPD4 TMEM260 TRAPPC10 KDM5A SPTLC2 RALGPS1 RIMKLA DRP2 ZNF618 USF3 GRIK3 TMEM184B KMT2D IRAG1 LRRC15 FAM120C APBB2
NIPA1 SMIM12 MBNL3 EIF5A2 KCMF1 ATP2B2 PTCH1 ELFN2 SPATS2L TNRC6B C1orf21 PXMP4 HDX ANKRD52 N4BP1 DCAF10 SLC7A6 DNAJC18 ACVR2B
